Organism: Homo sapiens
Source: ChEA3 tissue library, innate immunity
Content: genes co-expressed with the factor in samples of this tissue

Co-expressed genes (300):
RP11-551L14.4, POLN, EFCAB6, GUSBP2, CTD-2026D20.3, C12orf60, AL365202.1, CH17-472G23.2, EPPIN, CYP3A43, PDE6A, GALR1, AP006285.1, AP006285.2, CYP27C1, KIR3DX1, INSL6, KCNV1, PCDHGA8, ZNF483, TMEM105, DHODH, TRAPPC3L, ELAPOR1, CNGB1,
C2orf81, MYCBPAP, C8orf34, NOS1, C4BPB, ZNF493, MRPS17P1, MS4A10, RP11-111M22.2, C6orf141, RDH16, DELEC1, LRRC74B, ANKUB1, OLA1P3, CFAP107, FSD2, CTD-2554C21.2, MGP, IQANK1, TMC7, PTCHD1, CIMIP5, TMEM213, SPDYE21,
ASPA, ZNF814, BTNL9, ZNF665, HYKK, TSPAN10, TMEM40, CFAP97D1, PDE11A, STMND1, EFCAB3, ZNF383, PCDHGA6, ZNF490, USHBP1, CCNB3P1, GADL1, GLB1L3, CCDC148, REDIC1, EFCAB5, KIF6, ACSM2A, PRDM5, PROM2,
RP3-449O17.1, PATJ, PLPP2, ZNF726, DNAJC22, ENPP6, RP11-515E23.1, FABP2, AL354828.1, CTD-2547L16.3, DGKB, MEIOC, GABPB2, RP11-44F14.1, ZNF486, ZNF626, CHRM5, MTO1, LRRC2, RP11-226E21.4, SLC14A2, SERPINA10, ACSBG1, CCDC38, LDHAL6A,
C6orf132, AC016712.1, IZUMO2, ABRAXAS1, FLJ42102, SLC14A1, SLC25A21, FUT1, CCL28, SLC1A6, ZNF519, C5orf63, MANSC1, GDA, RP1-217P22.2, MITD1, DLEU1, EYS, LECT2, EFCAB12, CCL16, CFAP221, PKD1L2, NMUR1, SPATA6L,
RP11-307A17.2, ADGRD2, SACK1F, CTD-2206N4.4, AC008072.1, RP11-58E21.1, RP11-646I6.3, CYB5R5, STPG1, RP11-617J18.1, DNAH2, ZNF440, RP11-386I23.1, PPP1R13L, MIXL1, ANKRD62, DAND5, SLCO1A2, DENND2C, IYD, TAMM41, AP002962.1, A2ML1, RP11-313J2.1, DMAC2L,
YWHAQP5, RP11-217O12.1, MTCO1P25, ZNF774, SLC6A20, ONECUT3, MISO1, ZNF568, ACTG1P9, HTN1, ANKRD44, KLRD1, NOX4, RASSF6, TPD52L1, APOBEC3D, ORC2, TMC2, EML6, FOXL2NB, ZFP42, TRMT10B, MTRFR, MOBP, ROCK1P1,
RP11-402K9.1, POLR1HASP, OLAH, VSTM4, SLC27A5, AL023806.1, FAM153A, RP13-130D24.1, SLC22A25, NXNL2, ZNF793, HSD17B2, SLC5A5, UNC80, ARL17B, ZNF37BP, AK9, PTPN3, TTC16, MTRNR2L13, ZNF157, ZNF674, LYRM7, GYG2P1, HELB,
DIPK2B, CCDC158, TIGD1, ZNF19, ANKRD36BP2, SEC14L6, ZBTB3, ZNF716, TERB1, ZNF426, ERVW-1, MMS22L, STRC, FADS6, CYP1A2, CATSPERG, TEX35, ZKSCAN3, TBCK, LCLAT1, WTIP, SIM2, CTC-543D15.1, MTND1P10, SLC30A2,
ZNF471, DDX25, GTF2IRD2, RANBP17, SLFN12L, ZNF439, FBXO48, MDM4, VSX1, KCNA7, SPIRE2, PRR19, TERB2, SIRT5, RP11-749H20.3, CCDC169, ADH4, ASB4, PLIN5, TAC4, ZNF850, HSD17B13, SLC2A11, SLC34A2, SLC26A8,
ZNF273, BCAS4, CHRNB4, RBFOX3, HERC2P8, RP11-124L9.2, PXMP4, OPRD1, SYT12, PKD2L2, CASP14, DCDC1, AC012454.4, LRRTM4, ZNF669, BTBD7P1, KIN, FAM153CP, AP005901.1, FGF13, OR51E2, SLC9A4, C4orf36, FAM9B, STAG3L2,
ZNF557, PNLIPRP1, KCNK3, ZNF549, UNC13C, BCO2, FAM221A, ACSM2B, WNT9B, RP5-1198O20.5, ADGRF1, HERC2P5, GLIPR1L2, AKR1B15, FAM153B, MLANA, BCL2L15, KLC3, TRIM73, CA5B, SCNN1A, HOGA1, AC002429.5, ABHD1, C1orf167

Transcription factor: ZNF429 (zinc finger protein 429)
